Organism: Homo sapiens
Source: Enrichr library Pfam Domains 2019
Set type: genes whose proteins contain a domain or belong to a family
Resource: https://pfam.xfam.org/

Genes (9):
DDC, GAD1, PDXDC1, SGPL1, HDC, CSAD, GADL1, PDXDC2P, GAD2

Set: Pyridoxal deC
